Disease: primary immunodeficiency disease
Species: Rattus norvegicus
Database: Rat Genome Database disease ontology annotations
Description: An immune system disease that results when one or more essential parts of the immune system is missing or not working properly at birth due to a genetic mutation.
Identifier: DOID:612
Synonyms: antibody deficiency syndrome; antibody deficiency syndromes; hypoimmunity; immune deficiency disorder; immunodeficiency syndrome; immunological deficiency syndrome
Parent terms: is a syndrome; is a immune system disease
Child terms with annotated genes: autoinflammatory disease (147); immunodeficiency 113 (1); Schimke immuno-osseous dysplasia (1); lymphoproliferative syndrome (1823); Griscelli syndrome (3); immunodeficiency 80 (1); immunodeficiency 81 (1); immunodeficiency 82 (1); immunodeficiency 84 (1); immunodeficiency 85 (1); immunodeficiency 88 (1); immunodeficiency 89 (1); immunodeficiency 90 (1); immunodeficiency 91 (1); immunodeficiency 92 (1); immunodeficiency 93 (1); immunodeficiency 95 (1); immunodeficiency 96 (1); immunodeficiency 101 (1); immunodeficiency 106 (1); immunodeficiency 107 (1); immunodeficiency 108 (1); immunodeficiency 109 (1); immunodeficiency 114 (1); immunodeficiency 118 (1); immunodeficiency 127 (2); immunodeficiency 133 (1); immunodeficiency 132B (1); immunodeficiency 132A (1); immunodeficiency 131 (1); autoinflammation, antibody deficiency, and immune dysregulation syndrome (1); immunodeficiency, developmental delay, and hypohomocysteinemia (1); sideroblastic anemia with B-cell immunodeficiency, periodic fevers, and developmental delay (1); NK cell deficiency (1); T cell and NK cell immunodeficiency (7); limbic encephalitis (1); polymyositis (46); ectodermal dysplasia and immune deficiency (2); autoimmune interstitial lung, joint, and kidney disease (2); immunodeficiency-centromeric instability-facial anomalies syndrome (4); Fanconi-like syndrome (2); Riddle syndrome (1); immunodeficiency 38 (1); immunodeficiency 42 (1); immunodeficiency 20 (1); immunodeficiency 31B (1); immunodeficiency 31A (1); immunodeficiency 31C (3); immunodeficiency 21 (1); immunodeficiency 29 (1); immunodeficiency 57 (1); immunodeficiency 27A (4); immunodeficiency 27B (1); combined immunodeficiency (114); dendritic cell deficiency (1); immunodeficiency 39 (1); immunodeficiency 18 (1); immunodeficiency 44 (1); immunodeficiency 65 (1); immunodeficiency 43 (1)
Further genes annotated only to more specific terms: 2708
Evidence codes: ISO sequence orthology; ISS sequence or structural similarity

Genes annotated directly (51):
- Casp8 (caspase 8): ISO PMID:12353035
- Dock8 (dedicator of cytokinesis 8): ISO from ClinVar PMID:25741868
- Cfd (complement factor D): ISO from CTD PMID:11457876
- Dkc1 (dyskerin pseudouridine synthase 1): ISO from ClinVar PMID:25741868
- Btk (Bruton tyrosine kinase): ISO from ClinVar PMID:11809909; ISO PMID:8332901
- Epg5 (ectopic P-granules 5 autophagy tethering factor): ISO from CTD PMID:23222957
- Lrba (LPS responsive beige-like anchor protein): ISO from ClinVar PMID:25741868
- Irf8 (interferon regulatory factor 8): ISO from ClinVar PMID:25741868
- Nfkb1 (nuclear factor kappa B subunit 1): ISO from ClinVar PMID:25741868
- Cxcr4 (C-X-C motif chemokine receptor 4): ISO from ClinVar PMID:25741868
- Arpc1b (actin related protein 2/3 complex, subunit 1B): ISO from ClinVar PMID:25741868
- C4a (complement C4A (Rodgers blood group)): ISO from CTD PMID:8473511
- Aire (autoimmune regulator): ISO from ClinVar PMID:16965330
- Cfh (complement factor H): ISO from CTD PMID:14978182
- C9 (complement C9): ISO from CTD PMID:11359403
- C8a (complement C8 alpha chain): ISO from CTD PMID:9759902
- Pax1 (paired box 1): ISO from ClinVar PMID:25741868
- C1qb (complement C1q B chain): ISO from CTD PMID:2894352
- Lepr (leptin receptor): ISO from CTD PMID:17229951
- Icos (inducible T-cell co-stimulator): ISO from ClinVar PMID:11343122
- Rag1 (recombination activating 1): ISO from ClinVar PMID:17572155
- Smarcal1 (SNF2 related chromatin remodeling annealing helicase 1): ISO from ClinVar PMID:11799392
- Ctla4 (cytotoxic T-lymphocyte-associated protein 4): ISO from ClinVar PMID:25329329
- Kit (KIT proto-oncogene receptor tyrosine kinase): ISO PMID:12354381
- Cd3e (CD3 epsilon subunit of T-cell receptor complex): ISO from CTD PMID:8490660
- Stat1 (signal transducer and activator of transcription 1): ISO from ClinVar PMID:25741868
- Gimap6 (GTPase, IMAP family member 6): ISO from ClinVar PMID:25741868
- G6pc3 (glucose 6 phosphatase catalytic subunit 3): ISO from ClinVar PMID:25741868
- Ikzf1 (IKAROS family zinc finger 1): ISO from ClinVar PMID:25741868
- Rfxank (regulatory factor X-associated ankyrin-containing protein): ISO from ClinVar PMID:25741868
- Card9 (caspase recruitment domain family, member 9): ISO from ClinVar PMID:25741868
- Klf2 (KLF transcription factor 2): ISO from ClinVar
- Lig1 (DNA ligase 1): ISO PMID:1351188
- Stat3 (signal transducer and activator of transcription 3): ISO from ClinVar PMID:17676033
- C5 (complement C5): ISO from CTD PMID:7730648
- Pik3r1 (phosphoinositide-3-kinase regulatory subunit 1): ISO from ClinVar PMID:25741868
- Ada (adenosine deaminase): ISO PMID:9478961
- Il2 (interleukin 2): treatment, ISO PMID:3048654
- Dnmt3b (DNA methyltransferase 3 beta): ISO from CTD PMID:17908720
- Skic3 (SKI3 subunit of superkiller complex): ISO from ClinVar PMID:16199547
- Cacna1c (calcium voltage-gated channel subunit alpha1 C): ISO from CTD PMID:15454078
- Nfkb2 (nuclear factor kappa B subunit 2): ISO from ClinVar PMID:25741868
- Tinf2 (TERF1 interacting nuclear factor 2): ISO from ClinVar PMID:16199547
- C8b (complement C8 beta chain): ISO from CTD PMID:8098723
- Csf3r (colony stimulating factor 3 receptor): ISO from ClinVar PMID:24753537
- Cd36 (CD36 molecule): ISO from CTD PMID:15690042
- Fas (Fas cell surface death receptor): ISO from ClinVar PMID:18948840
- Foxn1 (forkhead box N1): ISO PMID:10206641
- Zap70 (zeta chain of T cell receptor associated protein kinase 70): ISO from CTD PMID:17767948
- C3 (complement C3): ISO from CTD PMID:1350678
- Magt1 (magnesium transporter 1): ISS from MouseDO
